Transcription factor: ZNF829 (zinc finger protein 829)
Species: Homo sapiens
Database: ChEA3 tissue library, endocrine glands
Content: genes co-expressed with the factor in samples of this tissue

Co-expressed genes (300):
ZNF169, UQCRHL, IGHVII-20-3, ZNF90, GDPGP1, AC073065.3, CA5A, SLC4A8, HMGB1P39, ZNF713, RP11-804M7.1, CTD-3035D6.1, DADB-127H9.10, TBCCD1, POLN, B3GNT4, MTCO2P12, DNAAF1, RP11-352E6.2, RBM28, MIX23, RNF125, FAM161A, BCL2L15, RPL29P19,
DAMA-236L13.20, KCTD19, TMEM154, CTD-2545G14.7, CTD-2184D3.1, AC129778.2, DISP2, AC006386.1, AC012005.1, TMEM67, RPS6KA5, TRPM8, A1BG, ZNF493, CMC2, SLCO1A2, SLC43A2, RPLP0P2, ELOCP33, AFMID, IDO2, ZNF774, RP11-404O13.4, MYB, RP11-209A2.1,
UQCRH, RPL21P134, SEPTIN7P2, RP11-353H3.1, KCNG4, STMND1, ZSCAN12, HSD17B2, FUT9, PRR19, DHRSX, ZNF440, RP11-484L7.1, TMEM68, SCIN, SLC36A2, RP11-475C16.1, MTND4P35, RPS14P8, MTRNR2L13, SLC25A33, MRPS11, EIF5AL1, HSPD1P6, MMACHC,
PLXDC1, RPSAP54, CHEK2, FAM221A, MLANA, ROCK1P1, GPALPP1, RP11-628J14.1, ZNF492, RP11-124D2.7, CFAP74, RP11-134G8.6, ANKRD1, HSP90AA2P, CRX, F2RL3, C2orf81, TMEM156, RP3-370M22.8, LRRC69, DUSP28, TBC1D27P, SPRYD7, MTO1, RNF7,
LYRM4, SCAND2P, ATP1B4, ASB18, PRXL2C, MIF, ZDHHC24, TIPE3, ZNF788P, MED19, DFFB, RP11-465B22.3, ZNF26, KLLN, BEND2, RIPPLY3, FDPSP8, ZNF3, ZNF321P, CFAP97D1, RP5-928E24.4, FTLP3, MYT1L, BECN1P2, MTHFD2L,
OPRK1, TNFRSF17, CSNK2B, CHCHD2P11, RP11-326E7.1, COMMD4, OR1E3, FMO11P, MSANTD1, CTD-2151A2.2, PRDX2, CTD-2197M16.1, RPSAP48, RP11-360A9.3, MORN3, RP11-618I10.2, CDKL1, RP11-15G8.1, FKBP4P7, RPSAP69, AC062022.1, RP1-31B8.1, VN1R8P, ZNF708, RPSAP15,
RP11-1217F2.18, SLC22A9, CCDC157, OR3B1P, OR4K16P, MTCYBP5, RP11-355I22.8, GNG5, RP11-388E23.4, NOTCH2P1, OR5M14P, NANOGP3, CTD-2151A2.3, RP11-118H4.3, LLPHP1, SOCS5P1, RP5-994D16.11, GINS4, BOLA3P2, MRGPRX4, RPF2, RP4-666O22.3, METTL2B, BECN2, RP11-349A22.3,
ANKRD62, OR52E3P, CA14, SCRG1, RP11-500M10.1, PAICSP7, OR6C75, AC009518.2, OR10J7P, HNRNPDLP1, OR51V1, OR10U1P, RP11-1137G4.5, RPS3AP17, OR4Q2, RP11-702C7.2, PRDX4P1, CYP2C58P, NUBPL, CACNA1A, RAB28P3, CRYBB2P1, RP5-1024G6.9, OR5D16, OR10AF1P,
AC005178.1, TRIM64C, OR5M8, RP11-90K18.1, HSFY1P1, AGGF1P9, FAM90A6P, KRTAP9-8, MED28P5, MED6P1, OR8H1, RP11-291O7.1, SOCS2P1, OR10J8P, RP1-43O17.2, SSU72L3, KRTAP15-1, APOOP2, RP11-617O8.1, IFNA6, MTND1P33, MAST3, AC104843.4, RP11-427E4.1, RP11-421N10.1,
RP11-642E20.2, OR2G2, OR4C48P, AGGF1P7, LACTBL1, KRTAP21-4P, MTND4P17, SLC20A1P3, TAAR2, OR51D1, RP11-477G18.1, MTND6P8, LCE2D, COX6CP3, SFTPA3P, OR51S1, OR4A11P, RP4-800O15.3, MTND4P8, OR7E97P, OR4A42P, RP11-313I2.6, OR5AP1P, RP11-157E21.3, RP11-378I6.3,
MSRB1P1, OR7G2, RP3-406C18.1, DHODH, CRPP1, DUSP21, KRTAP9-2, CTD-2057J6.1, OR5M13P, RP11-790I12.3, AGGF1P4, OR51C4P, CLPTM1LP1, RP11-754I20.1, CH507-254M2.5, HMGB3P8, RP11-548K12.12, HNRNPDLP3, AC236040.1, OR5AS1, MTND1P35, RP11-441A11.1, PUDPP3, RP11-252O18.2, OR5BN1P,
MARK2P10, RP4-724P12.1, RP11-344G13.2, LL22NC03-123E1.5, MTND6P17, OR51H2P, OR5AP2, MTCO2P25, CIR1P3, RP11-93B21.1, CYCTP, OR4P4, NR1H5P, OR9G2P, RP11-1267H10.1, RPL9P15, RP11-846F4.11, AC004987.10, DUX4L13, OR4A17P, KCNN1, OR52A1, RP11-33E15.1, FTH1P21, RP4-591B8.3
